Organism: Mus musculus
Source: MSigDB 2026.2.Mm, Mammalian Phenotype Ontology

Members (23):
Actn4, Prmt7, Trappc9, Cir1, H13, Tcf7l2, Pierce1, Psph, Adamts3, Morc2a, Cert1, Cbx6, Zmynd11, Ssr2, Atp11a, Rpgrip1l, Smg9, Col4a2, Coro1c, Chtop, 4933434E20Rik, Brd2, Sh3pxd2a

Gene set: MP_HETEROCHRONY
a developmental change in the timing or rate of events resulting in changes in size or shape to a tissue or anatomical part
Exact source: MP:0014021
